Renal phosphate wasting
Homo sapiens, DisGeNET, all sources

UMLS: C1845169
Class: Finding

Score 0.1 to 0.3 (8):
- CLCN5 (Cl-/H+ antiporter 5)
- DMP1 (dentin matrix acidic phosphoprotein 1)
- ENPP1 (ectonucleotide pyrophosphatase/phosphodiesterase 1)
- PHEX (phosphate regulating endopeptidase X-linked)
- SLC34A1 (solute carrier family 34 member 1)
- FGF23 (fibroblast growth factor 23)
- NHERF1 (NHERF family PDZ scaffold protein 1)
- SLC34A3 (solute carrier family 34 member 3)
